familial hemophagocytic lymphohistiocytosis 5
Danio rerio, Alliance of Genome Resources disease annotations

A hemophagocytic lymphohistiocytosis that has material basis in a mutation of the STXBP2 gene on chromosome 19p13.2.

Identifier: DOID:0110925
Synonyms: familial hemophagocytic lymphohistiocytosis 5 with or without microvillus inclusion disease; FHL5; HLH5; HPLH5; STXBP2-RELATED CONDITION
Parent terms: is a monogenic disease; is a Familial Hemophagocytic Lymphohistiocytoses
Evidence codes: IEA electronic annotation

Associated genes (1):
- stxbp2 (syntaxin binding protein 2): implicated via orthology, IEA based on STXBP2 (Hsa)
